Structure: MSaa
Species: Caenorhabditis elegans
Database: Alliance of Genome Resources curated wild-type expression
Description: embryonic cell
Identifier: WBbt:0006699
Parent terms: is a embryonic cell

Genes expressed here (25):
- ceh-51 (Homeobox protein ceh-51): (Nematoda Life Stage, in situ reporter) PMID:19605496
- egl-18 (Putative transcription factor egl-18): (Nematoda Life Stage, in situ reporter) PMID:11532911
- elt-6 (Transcription factor elt-6): (Nematoda Life Stage, in situ reporter) PMID:11532911
- gsr-1 (Glutathione reductase, mitochondrial): (Nematoda Life Stage, in situ reporter) PMID:27117030
- hlh-1 (Myoblast determination protein 1 homolog): (Nematoda Life Stage, in situ reporter) PMID:18587405; (Nematoda Life Stage, immunohistochemistry) PMID:2175254
- hlh-25 (Helix-loop-helix protein 25): (Nematoda Life Stage, in situ reporter) PMID:15935776
- hlh-27 (BHLH domain-containing protein): (Nematoda Life Stage, in situ reporter) PMID:15935776
- inx-3 (Innexin-3): (Nematoda Life Stage, immunohistochemistry) PMID:12679112
- med-1 (GATA-type domain-containing protein): (Nematoda Life Stage, in situ reporter) PMID:11463373
- mes-3 (Polycomb protein mes-3): (Nematoda Life Stage, immunohistochemistry) PMID:11729149
- mrg-1 (Mortality factor related protein 1): (Nematoda Life Stage, immunohistochemistry) PMID:17215300
- ngn-1 (Helix-loop-helix protein ngn-1): (Nematoda Life Stage, in situ reporter) PMID:32273286
- nhr-2 (Nuclear hormone receptor family member nhr-2): (Nematoda Life Stage, immunohistochemistry) PMID:9133437
- nit-1 (CN hydrolase domain-containing protein): (Nematoda Life Stage, in situ reporter) PMID:15581881
- plp-1 (Transcriptional activator plp-1): (Nematoda Life Stage, immunohistochemistry) PMID:19084000
- scc-1 (Sister chromatid cohesion protein 1): (Nematoda Life Stage, immunohistochemistry) PMID:12808038
- sdz-1 (Skn-1 dependent zygotic transcript 1 protein): (Nematoda Life Stage, in situ reporter) PMID:15581881
- sdz-31 (SKN-1 Dependent Zygotic transcript): (Nematoda Life Stage, in situ reporter) PMID:15581881
- sdz-33 (F-box associated domain-containing protein sdz-33): (Nematoda Life Stage, in situ reporter) PMID:15581881
- sdz-36 (SKN-1 Dependent Zygotic transcript): (Nematoda Life Stage, in situ reporter) PMID:15581881
- sdz-38 (C2H2-type domain-containing protein): (Nematoda Life Stage, in situ reporter) PMID:15581881
- sdz-4 (F-box domain-containing protein): (Nematoda Life Stage, in situ reporter) PMID:15581881
- sun-1 (Sun domain-containing protein 1): (Nematoda Life Stage, immunohistochemistry) PMID:15100407
- tbx-35 (T-box transcription factor tbx-35): (Nematoda Life Stage, in situ reporter) PMID:15581881
- unc-40 (Netrin receptor unc-40): (Nematoda Life Stage, in situ reporter) PMID:8861903
